decreased testis weight
Rattus norvegicus, Rat Genome Database, Mammalian Phenotype annotations

reduced average weight of the male reproductive glands

Identifier: MP:0004852
Synonyms: reduced testis weight
Parent terms: is a small testis; is a abnormal testis weight

Genes whose perturbation gives this phenotype (8):
- Ahr (aryl hydrocarbon receptor): PMID:23859880
- Bscl2 (BSCL2 lipid droplet biogenesis associated, seipin): PMID:25934999
- Dnd1 (DND microRNA-mediated repression inhibitor 1): PMID:22655094
- Esr1 (estrogen receptor 1): PMID:24506075
- Sbf1 (SET binding factor 1): PMID:27335132
- Spata22 (spermatogenesis associated 22): PMID:23903057
- Tp53 (tumor protein p53): PMID:28834365
- Wwox (WW domain-containing oxidoreductase): PMID:18676360; PMID:17803050
